# Sendai virus infection

Organism: Homo sapiens
Source: DisGeNET, all sources
Class: Disease or Syndrome

Score below 0.1, mostly text-mined (25):
IFNB1, PLAAT4, TNF, TRAF3, C3AR1, C5AR1, CTNNB1, DUSP1, EPHA3, FOXJ1, IRF2, IRF3, SCGB1A1, MAPK8IP1, TANK, WDR5, RIGI, IFT54, IFIH1, ROBO3, ILRUN, DHX58, MUL1, NLRP3, IFNL1

UMLS: C1319860
